dicarboxylic acid catabolic process
Bos taurus, Gene Ontology annotations

The chemical reactions and pathways resulting in the breakdown of dicarboxylic acids, any organic acid containing two carboxyl (-COOH) groups.

Identifier: GO:0043649
Synonyms: dicarboxylate catabolic process; dicarboxylate catabolism; dicarboxylic acid breakdown; dicarboxylic acid catabolism; dicarboxylic acid degradation
Parent terms: is a dicarboxylic acid metabolic process; is a carboxylic acid catabolic process
Child terms with annotated genes: L-aspartate catabolic process (3); L-glutamate catabolic process (5); 10-formyltetrahydrofolate catabolic process (2); quinolinate catabolic process (1); malonate catabolic process (1)
Aspect: biological process
Evidence codes: IEA electronic annotation

Genes annotated directly (1):
- ACOT8 (acyl-CoA thioesterase 8): involved in, IEA

Further genes annotated to more specific terms (12):
- ACSF3 (acyl-CoA synthetase family member 3)
- ALDH1L1 (aldehyde dehydrogenase 1 family member L1)
- GLUD1 (glutamate dehydrogenase 1)
- RIMKLB (ribosomal modification protein rimK like family member B)
- QPRT (quinolinate phosphoribosyltransferase)
- ASS1 (argininosuccinate synthase 1)
- ALDH1L2 (aldehyde dehydrogenase 1 family member L2)
- GOT2 (glutamic-oxaloacetic transaminase 2)
- PYCR1 (pyrroline-5-carboxylate reductase 1)
- OAT (ornithine aminotransferase)
- GOT1 (glutamic-oxaloacetic transaminase 1)
- RIMKLA (ribosomal modification protein rimK like family member A)
